Organism: Homo sapiens
Source: ChEA3 tissue library, brain
Content: genes co-expressed with the factor in samples of this tissue

Co-expressed genes (300):
STMN1, RIMKLB, XPR1, AKAP13, RP11-579D7.8, FNBP1L, PHIP, DDX5, NFIB, LCOR, TUBA1A, RP11-645C24.4, RFX3, TTC3, ZMYM2, H3-3B, MRPL42, TET2, NFIA, AGO3, ZNF487, TIGD1, ASTN2, EPPIN, BAZ2B,
CEP170, ORC4, ZNF286A, ZNF292, SREK1, ZNF638, CTD-2554C21.2, ZNF660, SETBP1, NREP, PPIP5K2, CHD9, RLF, HMGCS1, ZNF445, HAPSTR1, HTN1, PCDHA4, CSNK1A1, PBRM1, PGAP1, BNIP3L, EPRS1, SOX4, FSIP2,
BCL11B, SLC5A1, TOP2B, DDX6, ANKRD36C, KDM5B, TCF4, DELEC1, UBR5, RPSAP38, ELMOD2, CEP85L, SYNE2, PTPRG, ZNF124, NXNL2, ZNF480, RFX7, RP1-76C18.1, TPH2, OGA, RASEF, MCTP2, KIDINS220, CHMP1B2P,
MIB1, CEP350, JAKMIP2, ZNF451, MAP1B, REV3L, USP9Y, FOXG1, ASXL3, RPAP2, DMTF1, CYSLTR1, WDPCP, RP11-98J23.2, ZNF518B, KMT2C, ASB3, AP002962.1, ALPK1, LRRC49, LINC02898, MORF4L2, HAUS6, UGGT2, WTAP,
RNASEL, PARP15, DPYSL2, CEP295, AC008565.1, RDH16, PPP1R12A, LDHAL6CP, RP11-667M19.5, TMEM33, XPO1, LRP12, PTPN20CP, ALMS1, SLFN12L, AKR1B15, TBCK, ZBTB10, VEZT, PLPPR1, FUBP1, LUM, NIPBL, TP53BP1, RBPJ,
ARID1B, DCC, BNIP3P30, FAM241A, GNAI3, HTRA4, ZNF532, REXO1L1P, KAT6B, ZNF697, KIF27, YME1L1P1, SUGT1, CCDC90B, FGD4, KDM5A, BLOC1S6, OR8C1P, POLR2B, NUP107, ZBED5, CNOT2, DHX36, WDR27, AEBP2,
RP11-484L7.2, ZNF684, ROBO2, DCX, CHD1, RP5-1046G13.2, ZNF568, SP3, NSD3, PSMC6, MORC4, RUNX1T1, HSD17B2, POTEC, MPPED2, CCDC66, GALR1, TUBB, IGFL4, JMJD1C, ZSCAN30, ETNK1, KLHL28, TRAPPC3L, MIPOL1,
TSC22D2, LCORL, RP11-153M7.3, INO80D, N4BP2, TNKS, NR2C1, OR2A12, WSB1, FRK, AL023806.1, SHPRH, PRKD3, ZNF644, CHD7, ZC3H11D, ARRDC3, RP1-212G6.4, CFAP69, BCL11A, UBA6, WRN, CPN2, FER, ZNF700,
HDAC9, SMAD9, ARHGAP15, CCNG1, S100PBP, BIRC6, NPEPPS, ZNF586, GUSBP10, CDK6, RBM39, ACSM2A, ATAD2B, JKAMP, ZNF791, GSTA4, BMPR1A, DYNAP, AFF4, PUS7L, HNRNPA0, PANK3, RP11-749H20.3, REL, PCM1,
MAB21L2, CBX5, DOCK7, MMADHC, EYS, SLCO5A1, IDH1, PGBD2, SLC44A5, MTPAP, ZNF471, NYAP2, ZNF33B, PUM2, DNTTIP2, ATRX, ZNF286B, SSBP2, GSG1, ZNF91, ZNF627, CNGB1, AP3M1, FDFT1, ROBO1,
BCLAF1, AASDH, SBF2, LRRN3, ATP7A, SF3B1, ANKRD36, ZGRF1, ARID4A, SHC4, PAIP1, TMEM212, EIF4G2, MBD5, PCMTD2, KLF7, RP11-268I9.1, ZNF570, PRPF40A, THUMPD1, ZBTB37, SFT2D2, ZNF711, TECRL, CLK1,
RESF1, USP3, IRGQ, MEIOC, SMCHD1, NEXMIF, CCNT1, PTEN, RP11-490K7.4, CA5B, KLF12, RAB3D, GADL1, MYEF2, AC092159.1, GPC2, SNRPGP10, CTNND1, ZDHHC15, HSF2, CNOT9, ALG10B, CTCFL, PTAR1, F2RL3

Transcription factor: ZNF197 (zinc finger protein 197)
